# renal coloboma syndrome

Organism: Mus musculus
Source: Alliance of Genome Resources disease annotations
Evidence codes: IEA electronic annotation; TAS traceable author statement

A syndrome characterized by optic nerve coloboma and renal disease that has material basis in heterozygous mutation in the PAX2 gene on chromosome 10q24.

Associated genes (1):
- Pax2 (paired box 2): implicated, TAS (Pax2<M1Bpb>) PMID:20221250; TAS (Pax2<1Neu>) PMID:17881463; TAS (Pax2<tm1Pgr>) PMID:8951055; 1 more | implicated via orthology, IEA based on PAX2 (Hsa)

Identifier: DOID:0090006
Synonyms: CAKUT with or without ocular abnormalities; coloboma of optic nerve with renal disease; Coloboma-Ureteral-Renal Syndrome; CONGENITAL ANOMALIES OF THE KIDNEY AND URINARY TRACT WITH OR WITHOUT OCULAR ABNORMALITIES; isolated renal hypoplasia; Optic coloboma, vesicoureteral reflux, and renal anomalies
Parent terms: is a autosomal dominant disease; is a congenital anomalies of the kidney and urinary tract; is a kidney failure; is a coloboma; is a syndrome
